integrin-mediated signaling pathway
Rattus norvegicus, Gene Ontology annotations

The series of molecular signals initiated by an extracellular ligand binding to an integrin on the surface of a target cell, and ending with the regulation of a downstream cellular process, e.g. transcription.

Identifier: GO:0007229
Synonyms: integrin-mediated signalling pathway
Parent terms: is a cell surface receptor signaling pathway
Aspect: biological process
Evidence codes: IBA biological aspect of ancestor; IDA direct assay; IEA electronic annotation; IMP mutant phenotype; ISO sequence orthology; ISS sequence or structural similarity; TAS traceable author statement

Genes annotated directly (16):
- Itgb8 (integrin subunit beta 8): involved in, IBA; ISO
- Fermt1 (FERM domain containing kindlin 1): involved in, IEA
- Itga5 (integrin subunit alpha 5): involved in, IDA PMID:12821041; IEA; ISO
- Thy1 (Thy-1 cell surface antigen): involved in, IBA; ISO; ISS PMID:18346467
- Fgr (FGR proto-oncogene, Src family tyrosine kinase): involved in, ISS; IBA; ISO
- Itgb1 (integrin subunit beta 1): involved in, IBA; ISO
- Cul3 (cullin 3): involved in, ISS; IEA; ISO
- Fyb2 (FYN binding protein 2): involved in, IEA; IBA
- Ilk (integrin-linked kinase): acts upstream of or within, ISO | involved in, IMP PMID:12629168; IBA; IEA; ISO
- Madcam1 (mucosal vascular addressin cell adhesion molecule 1): involved in, IEA; IBA; ISO
- Itga7 (integrin subunit alpha 7): involved in, IDA PMID:1315319; IBA
- Fyb1 (FYN binding protein 1): involved in, IEA; IBA
- Mpig6b (megakaryocyte and platelet inhibitory receptor G6b): acts upstream of or within, ISO | involved in, ISS; IBA
- Itgb2 (integrin subunit beta 2): acts upstream of or within, ISO | involved in, IBA; IEA; ISO
- Plpp3 (phospholipid phosphatase 3): acts upstream of, ISS; ISO
- Itgb4 (integrin subunit beta 4): involved in, TAS PMID:8026337; IEA; IBA

Genes annotated directly: involved in, ISO (18):
Fcer1g, Apoa1, Cdc42, Itgb1bp1, Mapk8, Itga11, Fn1, Ccn1, Vtn, Src, Chuk, Tyrobp, Ikbkb, Col3a1, Cd40lg, Cdh17, Lat, Tln1

Genes annotated directly: acts upstream of or within, ISO (10):
Ccn2, Diaph3, Fut8, Gab2, Pram1, Ptpn11, Pxn, Tspan32, Vav1, Vav3

Genes annotated directly: involved in, IBA (10):
Itga4, Itgax, Itgae, Itgbl1, Itga2b, Itga1, Itgb6, Itgad, Itgal, Itga9

Genes annotated directly: involved in, IBA; IEA; ISO (9):
Abl1 Adam15 Itga10 Itga2 Itgav Itgb3 Itgb7 Sema7a Zyx

Genes annotated directly: involved in, IEA; ISO (9):
- Plek (pleckstrin)
- Lama5 (laminin subunit alpha 5)
- Fermt2 (FERM domain containing kindlin 2)
- Nrp1 (neuropilin 1)
- Isg15 (ISG15 ubiquitin-like modifier)
- Itgb5 (integrin subunit beta 5)
- Rcc2 (regulator of chromosome condensation 2)
- Tec (tec protein tyrosine kinase)
- Fermt3 (FERM domain containing kindlin 3)

Genes annotated directly: involved in, ISS; ISO (7):
- Nme2 (NME/NM23 nucleoside diphosphate kinase 2)
- Syk (spleen associated tyrosine kinase)
- Ptn (pleiotrophin)
- Ptk2b (protein tyrosine kinase 2 beta)
- Bcar1 (BCAR1 scaffold protein, Cas family member)
- Ptpra (protein tyrosine phosphatase, receptor type, A)
- Ptk2 (protein tyrosine kinase 2)

Shown not to apply (2):
- Dab2 (DAB adaptor protein 2): involved in, ISO
- Fbln1 (fibulin 1): involved in, ISO
